# branching involved in prostate gland morphogenesis

Organism: Homo sapiens
Source: Gene Ontology annotations
Aspect: biological process
Evidence codes: ISS sequence or structural similarity

The process in which the branching structure of the prostate gland is generated and organized. A branch is a division or offshoot from a main stem.

Genes annotated directly (2):
- FGFR2 (fibroblast growth factor receptor 2): involved in, ISS
- NKX3-1 (NK3 homeobox 1): involved in, ISS

Identifier: GO:0060442
Synonyms: prostate gland branching morphogenesis
Parent terms: is a prostate gland epithelium morphogenesis; is a morphogenesis of a branching epithelium
Child terms with annotated genes: prostate epithelial cord elongation (1); prostate epithelial cord arborization involved in prostate glandular acinus morphogenesis (1)
